Organism: Drosophila melanogaster
Source: Alliance of Genome Resources disease annotations
Evidence codes: IEA electronic annotation

Associated genes (1):
- LBR (Lamin B receptor): implicated via orthology, IEA based on Lbr (Mmu)

Disease: ichthyosis vulgaris
An ichthyosis that has material basis in heterozygous mutation in the filaggrin gene (FLG) on chromosome 1q21 and is characterized by dead skin cells accumulate in thick, dry scales on your skin's surface.
Identifier: DOID:1702
Synonyms: ichthyosis simplex; ichthyosis simplices
Parent terms: is a autosomal dominant disease; is a ichthyosis; is a Genetic Skin Diseases
